# hypokalemia

Organism: Danio rerio
Source: Alliance of Genome Resources disease annotations
Evidence codes: IEA electronic annotation

Abnormally low potassium concentration in the blood. It may result from potassium loss by renal secretion or by the gastrointestinal route, as by vomiting or diarrhea. It may be manifested clinically by neuromuscular disorders ranging from weakness to paralysis, by electrocardiographic abnormalities (depression of the T wave and elevation of the U wave), by renal disease, and by gastrointestinal disorders. (Dorland, 27th ed)

Associated genes (6):
- kcnj16a (potassium inwardly rectifying channel subfamily J member 16a): implicated via orthology, IEA based on Kcnj16 (Rno)
- akr1b1.2 (aldo-keto reductase family 1, member B1 (aldose reductase), tandem duplicate 2): marker via orthology, IEA based on Akr1b1 (Rno)
- akr1b1.1 (aldo-keto reductase family 1, member B1 (aldose reductase), tandem duplicate 1): marker via orthology, IEA based on Akr1b1 (Rno)
- rhcgb (Rh family C glycoprotein b): marker via orthology, IEA based on Rhcg (Rno)
- rhcga (Rh family C glycoprotein a): marker via orthology, IEA based on Rhcg (Rno)
- rhcgl1 (Rh family, C glycoprotein, like 1): marker via orthology, IEA based on Rhcg (Rno)

Identifier: DOID:4500
Synonyms: hypokalemias; hypopotassemia; hypopotassemias; potassium deficiency disorder
Parent terms: is a mineral metabolism disease; is a Water-Electrolyte Imbalance
